Disease: Myoclonic Epilepsy, Familial Infantile
Species: Homo sapiens
Database: Rat Genome Database disease ontology annotations
Identifier: DOID:9007063
Synonyms: EIM; FIME
Parent terms: is a Myoclonic Epilepsies
Evidence codes: IAGP association of genotype and phenotype

Genes annotated directly (2):
- CDH1 (cadherin 1): IAGP from ClinVar PMID:25741868
- TBC1D24 (TBC1 domain family member 24): IAGP from ClinVar; IAGP from OMIM; IAGP from ClinVar PMID:18414213; 9 more
